PMC2762102__F5
Homo sapiens, Harmonizome dataset PFOCR Pathway Figure Associations 2023

Tim-Tipin dysfunction creates an indispensible reliance on the ATR-Chk1 pathway for continued DNA synthesis (Pathway Figure Optical Character Recognition, )

Study: PMC2762102
Link: https://pfocr.wikipathways.org/figures/PMC2762102__F5.html
Set type: pathway

Genes (12):
- ATM (ATM serine/threonine kinase)
- ATR (ATR checkpoint kinase)
- ATRIP (ATR interacting protein)
- MCM2 (minichromosome maintenance complex component 2)
- MCM3 (minichromosome maintenance complex component 3)
- MCM4 (minichromosome maintenance complex component 4)
- MCM5 (minichromosome maintenance complex component 5)
- MCM6 (minichromosome maintenance complex component 6)
- MCM7 (minichromosome maintenance complex component 7)
- PCNA (proliferating cell nuclear antigen)
- POLH (DNA polymerase eta)
- TIPIN (TIMELESS interacting protein)
